Organism: Homo sapiens
Source: Harmonizome dataset DisGeNET Gene-Disease Associations
Set type: disease
Association: gene-disease associations curated from genetic association studies
Measurement: genetic association by data aggregation from genome-wide association and other genetic association studies

Genes (9):
- ACE (angiotensin I converting enzyme)
- APOC1 (apolipoprotein C1)
- APOE (apolipoprotein E)
- APP (amyloid beta precursor protein)
- BDNF (brain derived neurotrophic factor)
- CRTC2 (CREB regulated transcription coactivator 2)
- HSD11B1 (hydroxysteroid 11-beta dehydrogenase 1)
- SLC17A6 (solute carrier family 17 member 6)
- SLC17A7 (solute carrier family 17 member 7)

Set: Age-Associated Memory Impairment
disease cluster belonging to disease group aging (Genetic Association Database)
Link: https://www.disgenet.org/browser/0/1/0/C0338657
